CDH19 (Homo sapiens): relations recorded in MSigDB transcription factor motif sets

CDH19 has its expression controlled by FOXO4; MEF2A; VSX1.